Organism: Caenorhabditis elegans
Source: ChIP-Atlas target genes
Method: ChIP-seq peaks within 1 kb of the transcription start site, averaged over public experiments; at most 1,000 genes are listed

Genes ranked by mean peak score (24):
frm-5.2, F39E9.14, set-25, mec-6, W02D3.4, W02D3.13, clec-9, vps-39, Y57G11C.8, Y57G11C.1130, unc-85, fbxa-221, T13G4.4, Y1A5A.1, C53C11.4, C36E8.6, Y43F4A.4, Y62E10A.3, pck-2, fbxa-75, rgs-8.2, rgs-8.1, asp-19, lin-29

Factor: lin-42 (PAS domain-containing protein;Period protein homolog lin-42)
